Organism: Mus musculus
Source: miEAA, MNDR precursor

microRNAs (91):
mmu-let-7d mmu-let-7e mmu-let-7g mmu-mir-100 mmu-mir-106b mmu-mir-107 mmu-mir-127 mmu-mir-130a mmu-mir-130b mmu-mir-139 mmu-mir-140 mmu-mir-141 mmu-mir-146a mmu-mir-146b mmu-mir-148a mmu-mir-148b mmu-mir-149 mmu-mir-151 mmu-mir-152 mmu-mir-17 mmu-mir-181a-1 mmu-mir-181c mmu-mir-181d mmu-mir-182 mmu-mir-183
mmu-mir-184 mmu-mir-193b mmu-mir-199b mmu-mir-200a mmu-mir-200b mmu-mir-200c mmu-mir-203 mmu-mir-205 mmu-mir-206 mmu-mir-20a mmu-mir-20b mmu-mir-22 mmu-mir-221 mmu-mir-222 mmu-mir-23a mmu-mir-23b mmu-mir-24-2 mmu-mir-25 mmu-mir-27b mmu-mir-296 mmu-mir-298 mmu-mir-29a mmu-mir-29c mmu-mir-300 mmu-mir-301a
mmu-mir-30b mmu-mir-30d mmu-mir-31 mmu-mir-322 mmu-mir-324 mmu-mir-326 mmu-mir-329 mmu-mir-331 mmu-mir-338 mmu-mir-342 mmu-mir-345 mmu-mir-34a mmu-mir-34c mmu-mir-351 mmu-mir-361 mmu-mir-383 mmu-mir-409 mmu-mir-423 mmu-mir-429 mmu-mir-434 mmu-mir-455 mmu-mir-467d mmu-mir-468 mmu-mir-487b mmu-mir-491
mmu-mir-501 mmu-mir-532 mmu-mir-542 mmu-mir-574 mmu-mir-652 mmu-mir-669c mmu-mir-671 mmu-mir-674 mmu-mir-676 mmu-mir-744 mmu-mir-770 mmu-mir-874 mmu-mir-92b mmu-mir-93 mmu-mir-96 mmu-mir-99b

microRNA set: Hearing loss central
